# MP:0009832 abnormal sperm mitochondrial sheath morphology

Organism: Mus musculus
Source: Enrichr library MGI Mammalian Phenotype 2017
Set type: genes associated with a phenotype

Genes (17):
Slirp Smap2 Gpx4 Septin4 Taldo1 Slc26a8 Osbp2 Ppp1cc Cnot7 Nsun7 Selenop Odf1 Gopc Tmf1 Nectin2 Rxrb Mns1
